Relations of Homo sapiens MSTO2P in curated interaction databases, through Pathway Commons

MSTO2P interacts with TRIM25 (BioGRID) [PMID 29117863].